GO term: negative regulation of metallopeptidase activity
Species: Mus musculus
Database: Gene Ontology annotations
Description: Any process that stops, prevents or reduces the frequency, rate or extent of metallopeptidase activity.
Identifier: GO:1905049
Synonyms: down regulation of metallopeptidase activity; down-regulation of metallopeptidase activity; downregulation of metallopeptidase activity
Parent terms: is a negative regulation of peptidase activity; is a regulation of metallopeptidase activity
Aspect: biological process
Evidence codes: ISO sequence orthology

Genes annotated directly (3):
- Mmp2 (matrix metallopeptidase 2): involved in, ISO
- Timp1 (tissue inhibitor of metalloproteinase 1): involved in, ISO
- Timp2 (tissue inhibitor of metalloproteinase 2): involved in, ISO
